Organism: Schizosaccharomyces pombe
Source: Gene Ontology annotations
Aspect: molecular function
Evidence codes: IBA biological aspect of ancestor; IDA direct assay

Genes annotated directly (1):
- uve1 (endonuclease Uve1): enables, IDA PMID:8614629; IDA PMID:9708997; IBA

GO term: deoxyribonuclease (pyrimidine dimer) activity
Catalysis of the endonucleolytic cleavage near pyrimidine dimers to products with 5'-phosphate.
Identifier: GO:0033892
Parent terms: is a DNA endonuclease activity; is a hydrolase activity, acting on ester bonds
